Organism: Homo sapiens
Source: Harmonizome dataset Pathway Commons Protein-Protein Interactions
Set type: interacting protein
Association: protein-protein associations from low-throughput or high-throughput protein-protein interaction data
Measurement: association by data aggregation

Genes (43):
ALB, APOA1, APOC1, CACNA2D2, CHMP4C, CIC, CKAP2, CLU, CTR9, DCAF8, FGA, FN1, GDF10, HNF1A, HNF4A, IGHA1, IGLC1, KRT1, KRT10, KRT14, KRT9, LYN, MTREX, PARD3, PARP11,
PLG, PNMA1, PRPF3, PRSS3, PTAFR, QTRT2, RIBC2, SERPIND1, SERTAD3, SINHCAF, SPEF2, TBC1D19, TF, TGM4, TIAM1, TTR, UBC, UNC79

Set: GTPBP3
GTP binding protein 3 (mitochondrial). This locus encodes a GTP-binding protein. The encoded protein is localized to the mitochondria and may play a role in mitochondrial tRNA modification. Polymorphisms at this locus may be associated with severity of aminoglycoside-induced deafness, a disease associated with a mutation in the 12S rRNA. Alternatively spliced transcript variants encoding different isoforms have been described. [provided by RefSeq, Sep 2010] (NCBI Entrez Gene Database, 84705)
Link: http://www.ncbi.nlm.nih.gov/gene/84705
